PERK-mediated unfolded protein response
Homo sapiens, Gene Ontology annotations

The series of molecular signals mediated by the endoplasmic reticulum membrane stress sensor PERK (PKR-like ER kinase). Begins with activation of PERK in response to endoplasmic reticulum (ER) stress and ends with regulation of a downstream cellular process, e.g. transcription. The main substrate of PERK is the translation initiation factor eIF2alpha. Serine-phosphorylation of eIF2alpha by PERK inactivates eIF2alpha and inhibits general protein translation. In addition, eIF2alpha phosphorylation preferentially increases the translation of selective mRNAs such as ATF4 (activating transcription factor 4), which up regulates a subset of UPR genes required to restore folding capacity.

Identifier: GO:0036499
Synonyms: endoplasmic reticulum unfolded protein response; PERK signaling; PERK branch of UPR; PKR-like ER kinase signal transduction; UPR signaling by PERK stress sensor
Parent terms: is a ER-nucleus signaling pathway; is a endoplasmic reticulum unfolded protein response; is a integrated stress response signaling
Aspect: biological process
Evidence codes: IDA direct assay; IEA electronic annotation; IMP mutant phenotype; ISS sequence or structural similarity; NAS non-traceable author statement; TAS traceable author statement

Genes annotated directly (7):
- NFE2L2 (NFE2 like bZIP transcription factor 2): involved in, TAS PMID:22934019; ISS; IEA
- EIF2AK3 (eukaryotic translation initiation factor 2 alpha kinase 3): involved in, IDA PMID:10026192; TAS PMID:22934019; IDA PMID:25925385; IDA PMID:31023583; 1 more
- RPAP2 (RNA polymerase II associated protein 2): involved in, IDA PMID:30118681
- EIF2S1 (eukaryotic translation initiation factor 2 subunit alpha): involved in, NAS PMID:22934019; IDA PMID:31023583; IDA PMID:33384352
- QRICH1 (glutamine rich 1): involved in, IMP PMID:33384352
- DDIT3 (DNA damage inducible transcript 3): involved in, TAS PMID:14685163; TAS PMID:22934019
- ATF4 (activating transcription factor 4): involved in, TAS PMID:22013210; TAS PMID:22934019; IDA PMID:31023583; ISS; 1 more
